Organism: Homo sapiens
Source: Probes & Drugs

Targets (4):
- MINK1 (misshapen like kinase 1): inhibitor
- NQO2 (N-ribosyldihydronicotinamide:quinone dehydrogenase 2): inhibitor; biochemical pActivity 6.13
- TGFBR1 (transforming growth factor beta receptor 1): inhibitor; biochemical pActivity 6.31
- TGFBR2 (transforming growth factor beta receptor 2): inhibitor; biochemical pActivity 5.65

Compound: GW684088
